# postsynapse to nucleus signaling pathway

Organism: Macaca mulatta
Source: Gene Ontology annotations
Aspect: biological process
Evidence codes: IBA biological aspect of ancestor; IEA electronic annotation

The series of molecular signals that conveys information from the postsynapse to the nucleus via cytoskeletal transport of a protein from a postsynapse to the component to the nucleus where it affects biochemical processes that occur in the nucleus (e.g DNA transcription, mRNA splicing, or DNA/histone modifications).

Genes annotated directly (3):
- RELA (RELA proto-oncogene, NF-kB subunit): involved in, IEA
- PRR7 (proline rich 7, synaptic): involved in, IBA
- KPNA1 (karyopherin subunit alpha 1): involved in, IBA; IEA

Identifier: GO:0099527
Synonyms: postsynaptic signaling to nucleus
Parent terms: is a postsynaptic signal transduction
